# Spinal_cord (part 2 of 4)

Organism: Homo sapiens
Source: Enrichr library Jensen TISSUES
Set type: genes or proteins expressed in a tissue or cell type
Resource: http://tissues.jensenlab.org/

Genes, continued:
EEF1A1, EEF1A2, EEF1AKMT1, EEF1B2, EEF1D, EEF1E1, EEF2, EEF2KMT, EEFSEC, EEIG1, EEIG2, EFCAB13, EFCAB14, EFCAB8, EFEMP1, EFEMP2, EFHD1, EFHD2, EFL1, EFNA1, EFNB1, EFNB2, EFNB3, EFR3A, EFR3B,
EFS, EFTUD2, EGFL7, EGFL8, EGFR, EGLN1, EGLN3, EGR1, EGR2, EGR3, EHBP1, EHBP1L1, EHD1, EHD2, EHD3, EHD4, EHHADH, EHMT2, EI24, EID2, EID2B, EIF1, EIF1AX, EIF1AY, EIF1B,
EIF2A, EIF2AK1, EIF2AK2, EIF2AK3, EIF2AK4, EIF2B1, EIF2B2, EIF2B3, EIF2B4, EIF2B5, EIF2D, EIF2S1, EIF2S2, EIF2S3, EIF2S3B, EIF3A, EIF3B, EIF3C, EIF3CL, EIF3D, EIF3E, EIF3F, EIF3G, EIF3H, EIF3I,
EIF3J, EIF3K, EIF3L, EIF3M, EIF4A1, EIF4A2, EIF4A3, EIF4B, EIF4E, EIF4E2, EIF4E3, EIF4EBP2, EIF4EBP3, EIF4ENIF1, EIF4G1, EIF4G2, EIF4G3, EIF4H, EIF5, EIF5A, EIF5A2, EIF5B, EIF6, EIPR1, ELAC1,
ELAC2, ELANE, ELAPOR2, ELAVL1, ELAVL2, ELAVL3, ELAVL4, ELF1, ELF2, ELF4, ELK1, ELK4, ELL, ELL2, ELMO1, ELMO2, ELMOD1, ELMOD2, ELMOD3, ELN, ELOA, ELOB, ELOC, ELOVL1, ELOVL2,
ELOVL5, ELOVL7, ELP1, ELP2, ELP3, ELP5, EMB, EMC1, EMC10, EMC2, EMC3, EMC4, EMC6, EMC7, EMC8, EMC9, EMD, EME2, EMILIN1, EMILIN2, EMILIN3, EML1, EML2, EML3, EML4,
EMP1, EMP2, EMP3, EMSY, ENAH, ENC1, ENDOD1, ENDOG, ENG, ENGASE, ENHO, ENKUR, ENO1, ENO2, ENO3, ENOPH1, ENOSF1, ENOX2, ENPP1, ENPP2, ENPP3, ENPP4, ENPP5, ENPP6, ENSA,
ENTPD1, ENTPD2, ENTPD3, ENTPD4, ENTPD5, ENTPD6, ENTPD7, ENTR1, ENTREP1, ENTREP3, ENY2, EOLA1, EP300, EP400, EPAS1, EPB41, EPB41L1, EPB41L2, EPB41L3, EPB41L4B, EPB41L5, EPB42, EPC1, EPCAM, EPCIP,
EPDR1, EPG5, EPHA2, EPHA5, EPHB1, EPHB2, EPHB3, EPHB4, EPHB6, EPHX1, EPHX2, EPM2A, EPM2AIP1, EPN1, EPN2, EPN3, EPPK1, EPRS1, EPS15, EPS15L1, EPS8, EPS8L2, EPX, ERAL1, ERAP1,
ERAP2, ERBB2, ERBB3, ERBIN, ERC1, ERC2, ERCC1, ERCC2, ERCC3, ERCC5, ERCC6L2, ERF, ERG28, ERGIC1, ERGIC2, ERGIC3, ERH, ERI3, ERICH1, ERLEC1, ERLIN1, ERLIN2, ERMARD, ERMN, ERMP1,
ERN1, ERN2, ERO1A, ERP29, ERP44, ESAM, ESCO1, ESD, ESF1, ESM1, ESS2, ESYT1, ESYT2, ETF1, ETFA, ETFB, ETFDH, ETFRF1, ETHE1, ETNK1, ETNK2, ETNPPL, ETS1, ETS2, ETV3,
ETV5, ETV6, EVA1B, EVA1C, EVC, EVI2A, EVI2B, EVI5, EVI5L, EVL, EVPL, EWSR1, EXD2, EXOC1, EXOC2, EXOC3, EXOC3L4, EXOC4, EXOC5, EXOC6, EXOC6B, EXOC7, EXOC8, EXOG, EXOSC1,
EXOSC10, EXOSC5, EXOSC6, EXOSC7, EXOSC9, EXT1, EXT2, EXTL1, EXTL2, EXTL3, EYA1, EYA2, EYA3, EZH1, EZR, F10, F11, F11R, F12, F13A1, F2, F3, F8A1, F8A2, F8A3,
F9, FA2H, FAABTP, FAAH, FAAH2, FAAP20, FABP1, FABP12, FABP2, FABP3, FABP4, FABP5, FABP6, FABP7, FABP9, FADS1, FADS2, FADS3, FAF1, FAF2, FAH, FAHD1, FAHD2A, FAHD2B, FAIM,
FAIM2, FAM107B, FAM110B, FAM111A, FAM114A1, FAM114A2, FAM117B, FAM120A, FAM120B, FAM120C, FAM124A, FAM131A, FAM131B, FAM135A, FAM135B, FAM13A, FAM13B, FAM13C, FAM149B1, FAM151A, FAM153A, FAM153B, FAM153CP, FAM156A, FAM161B,
FAM162A, FAM167A, FAM168A, FAM169A, FAM171A1, FAM171B, FAM174A, FAM174B, FAM174C, FAM177A1, FAM178B, FAM184A, FAM184B, FAM186B, FAM193A, FAM193B, FAM199X, FAM204A, FAM20A, FAM20B, FAM20C, FAM216A, FAM217B, FAM219A, FAM219B,
FAM21D, FAM220A, FAM221A, FAM222A, FAM222B, FAM227A, FAM227B, FAM228B, FAM234A, FAM234B, FAM241B, FAM32A, FAM3B, FAM3C, FAM43B, FAM50A, FAM50B, FAM53C, FAM76A, FAM81A, FAM86B1, FAM86C1P, FAM89B, FAM8A1, FAM90A1,
FAM91A1, FAN1, FANCC, FANCF, FANCI, FANCL, FANCM, FAR1, FARP1, FARP2, FARSA, FARSB, FAS, FASN, FASTKD3, FASTKD4, FAT2, FAT3, FAT4, FATE1, FAU, FAXDC2, FBH1, FBL, FBLIM1,
FBLN1, FBLN2, FBLN5, FBLN7, FBN1, FBN2, FBN3, FBP1, FBP2, FBRS, FBRSL1, FBXL12, FBXL14, FBXL15, FBXL16, FBXL18, FBXL19, FBXL2, FBXL20, FBXL3, FBXL4, FBXL5, FBXL7, FBXO11, FBXO2,
FBXO21, FBXO25, FBXO27, FBXO28, FBXO3, FBXO30, FBXO31, FBXO32, FBXO34, FBXO4, FBXO42, FBXO44, FBXO6, FBXO7, FBXO8, FBXO9, FBXW10, FBXW10B, FBXW11, FBXW2, FBXW4, FBXW5, FBXW7, FCER1G, FCF1,
FCGBP, FCGR1A, FCGR1BP, FCGR2A, FCGR2B, FCGR3A, FCGR3B, FCGRT, FCHO1, FCHO2, FCHSD2, FCMR, FCN1, FCN2, FCN3, FCRLB, FCSK, FDFT1, FDPS, FDX1, FDXR, FECH, FEM1A, FEM1B, FEM1C,
FEN1, FER, FER1L6, FERMT1, FERMT2, FERMT3, FERRY3, FES, FEZ1, FEZ2, FGA, FGB, FGD1, FGD2, FGD4, FGD5, FGD6, FGF1, FGF12, FGF14, FGF17, FGF2, FGF21, FGF3, FGF7,
FGF8, FGFBP2, FGFR1, FGFR1OP2, FGFR2, FGFR3, FGFR4, FGFRL1, FGG, FGGY, FGL2, FGR, FH, FHAD1, FHIP1B, FHIP2A, FHIP2B, FHIT, FHL1, FHL3, FHL5, FHOD1, FHOD3, FIBIN, FIBP,
FICD, FIG4, FIGN, FIGNL1, FILIP1, FIP1L1, FIS1, FKBP10, FKBP15, FKBP1A, FKBP1B, FKBP2, FKBP3, FKBP4, FKBP5, FKBP8, FKBP9, FKRP, FKSG49, FLAD1, FLCN, FLG, FLG2, FLI1, FLII,
FLJ22184, FLNA, FLNB, FLNC, FLOT1, FLOT2, FLRT1, FLRT2, FLRT3, FLT1, FLT3, FLT3LG, FLT4, FLVCR2, FLYWCH1, FMN2, FMNL1, FMNL2, FMNL3, FMO2, FMO4, FMO5, FMOD, FMR1, FN1,
FN3K, FN3KRP, FNBP1, FNBP1L, FNBP4, FNDC1, FNDC3A, FNDC3B, FNDC4, FNDC5, FNDC9, FNIP1, FNIP2, FNTA, FOCAD, FOLH1, FOLR2, FOLR3, FOS, FOSB, FOSL1, FOSL2, FOXC1, FOXC2, FOXD3,
FOXE3, FOXF1, FOXH1, FOXJ3, FOXK1, FOXK2, FOXL1, FOXN2, FOXN3, FOXO1, FOXO4, FOXP1, FOXP4, FOXRED2, FPGS, FPR1, FPR2, FPR3, FRA10AC1, FREM1, FRG1, FRMD1, FRMD4B, FRMD5, FRMD6,
FRMD8, FRMPD1, FRMPD3, FRMPD4, FRRS1L, FRS2, FRS3, FRYL, FRZB, FSCN1, FSD1, FSD1L, FSHR, FSTL1, FSTL3, FTCD, FTH1, FTL, FTO, FTSJ1, FTSJ3, FUBP1, FUBP3, FUCA1, FUCA2,
FUNDC1, FUNDC2, FURIN, FUS, FUT1, FUT8, FUT9, FUZ, FXN, FXR1, FXR2, FXYD1, FXYD5, FXYD6, FXYD7, FYB1, FYCO1, FYN, FYRD1, FYTTD1, FZD1, FZD2, FZD3, FZD4, FZD7,
FZD8, FZR1, G0S2, G2E3, G3BP1, G3BP2, G6PC3, G6PD, GAA, GAB1, GAB2, GABARAP, GABARAPL2, GABARAPL3, GABBR1, GABBR2, GABPA, GABPB2, GABRA2, GABRA5, GABRA6, GABRG1, GABRG2, GABRP, GAD1,
GAD2, GADD45A, GADD45B, GADD45G, GADD45GIP1, GAK, GAL, GALC, GALE, GALK1, GALK2, GALM, GALNS, GALNT1, GALNT10, GALNT11, GALNT15, GALNT16, GALNT2, GALNT3, GALNT7, GALNT9, GALT, GAMT, GAN,
GANAB, GANC, GAP43, GAPDH, GAPDHS, GAPVD1, GAR1, GAREM1, GAREM2, GARIN1B, GARIN2, GARNL3, GARS1, GART, GAS1, GAS2, GAS2L1, GAS2L2, GAS2L3, GAS7, GASK1A, GASK1B, GATA1, GATA2, GATA4,
GATA6, GATAD1, GATAD2A, GATAD2B, GATB, GATC, GATD1, GATD3, GATM, GBA1, GBA2, GBE1, GBF1, GBP1, GBP2, GBP3, GBP4, GBX2, GC, GCA, GCAT, GCC1, GCC2, GCDH, GCFC2,
GCHFR, GCLC, GCLM, GCN1, GCOM1, GCSH, GDA, GDAP1, GDAP1L1, GDAP2, GDE1, GDF10, GDF11, GDI1, GDI2, GDNF, GDPD1, GDPD2, GDPD5, GDPGP1, GEM, GEMIN2, GEMIN5, GEMIN6, GEMIN7,
GEMIN8, GET1, GET3, GET4, GFAP, GFER, GFM1, GFM2, GFOD1, GFPT1, GFPT2, GFRA1, GFRA2, GFRA3, GFUS, GGA1, GGA2, GGA3, GGACT, GGCT, GGCX, GGH, GGNBP2, GGPS1, GGT1,
GGT2P, GGT5, GGT6, GGT7, GGTLC2, GGTLC3, GHDC, GHITM, GID4, GID8, GIGYF1, GIGYF2, GIMAP1, GIMAP4, GIMAP5, GIMAP6, GIMAP7, GIMAP8, GIN1, GINM1, GINS3, GIPC1, GIPC2, GIPC3, GIT1,
GIT2, GJA1, GJB1, GJB2, GJB6, GJC1, GJC2, GJC3, GK, GK2, GKAP1, GLA, GLB1, GLCE, GLDC, GLDN, GLE1, GLG1, GLI3, GLIPR1, GLIPR2, GLIS2, GLIS3, GLMN, GLMP,
GLO1, GLOD4, GLRA1, GLRB, GLRX, GLRX2, GLRX3, GLRX5, GLS, GLS2, GLT8D1, GLT8D2, GLTP, GLUD1, GLUD2, GLUL, GLYR1, GM2A, GMCL1, GMDS, GMEB1, GMFB, GMFG, GMIP, GMPPA,
GMPPB, GMPR, GMPR2, GMPS, GNA11, GNA12, GNA13, GNA14, GNA15, GNAI1, GNAI2, GNAI3, GNAL, GNAO1, GNAQ, GNAS, GNAT1, GNAT2, GNAT3, GNAZ, GNB1, GNB2, GNB3, GNB4, GNB5,
GNE, GNG10, GNG11, GNG12, GNG2, GNG3, GNG4, GNG5, GNG5B, GNG7, GNGT1, GNGT2, GNL1, GNL3, GNL3L, GNPAT, GNPDA1, GNPDA2, GNPNAT1, GNPTAB, GNPTG, GNRHR2, GNS, GOLGA1, GOLGA2,
GOLGA3, GOLGA4, GOLGA5, GOLGA6L10, GOLGA6L3P, GOLGA6L9, GOLGA7, GOLGA7B, GOLGA8A, GOLGA8B, GOLGA8F, GOLGA8G, GOLGA8J, GOLGA8K, GOLGA8M, GOLGA8N, GOLGA8O, GOLGA8Q, GOLGA8R, GOLGB1, GOLIM4, GOLM1, GOLM2, GOLPH3, GOLPH3L,
GON4L, GOPC, GORASP1, GORASP2, GOSR1, GOT1, GOT2, GP9, GPAA1, GPALPP1, GPAT2, GPAT3, GPAT4, GPATCH1, GPATCH11, GPATCH2L, GPATCH4, GPBP1, GPBP1L1, GPC1, GPC4, GPC6, GPCPD1, GPD1, GPD1L,
GPD2, GPER1, GPHN, GPHRA, GPHRB, GPI, GPM6A, GPM6B, GPN1, GPN2, GPN3, GPNMB, GPR101, GPR107, GPR108, GPR137, GPR137B, GPR141, GPR146, GPR155, GPR158, GPR17, GPR176, GPR183, GPR27,
GPR3, GPR37, GPR37L1, GPR4, GPR61, GPR75, GPR78, GPR83, GPR84, GPRASP1, GPRASP2, GPRASP3, GPRC5A, GPRC5B, GPRIN3, GPS1, GPS2, GPSM1, GPSM2, GPT, GPT2, GPX1, GPX3, GPX4, GPX8,
GRAMD1A, GRAMD1B, GRAMD1C, GRAMD2B, GRAMD4, GRB10, GRB2, GREB1, GREM1, GRHPR, GRIA2, GRIA3, GRIA4, GRID1, GRIK3, GRIK5, GRIN1, GRIN2C, GRIN2D, GRIN3A, GRINA, GRIPAP1, GRK2, GRK3, GRK4,
GRK6, GRM3, GRN, GRPEL1, GRPEL2, GRPR, GRSF1, GRWD1, GSC2, GSDMB, GSDMD, GSDME, GSK3A, GSK3B, GSKIP, GSN, GSPT1, GSPT2, GSR, GSS, GSTA1, GSTA2, GSTA3, GSTA4, GSTA5,
GSTK1, GSTM1, GSTM2, GSTM3, GSTM4, GSTM5, GSTO1, GSTP1, GSTT1, GSTT2, GSTT2B, GSTZ1, GSX1, GTF2A1, GTF2A1L, GTF2A2, GTF2B, GTF2E2, GTF2F1, GTF2H1, GTF2H3, GTF2H4, GTF2I, GTF2IRD1, GTF3A,
GTF3C1, GTF3C2, GTF3C4, GTF3C5, GTF3C6, GTPBP1, GTPBP10, GTPBP2, GTPBP4, GUCD1, GUCY1A1, GUCY1B1, GUCY2C, GUCY2D, GUF1, GUK1, GULP1, GUSB, GXYLT1, GYG1, GYG2, GYPA, GYS1, GYS2, GZF1,
GZMB, H0Y5Z1, H1-0, H1-1, H1-10, H1-2, H1-3, H1-4, H1-5, H1-6, H1-8, H2AC1, H2AC11, H2AC12, H2AC13, H2AC14, H2AC15, H2AC16, H2AC17, H2AC18, H2AC19, H2AC20, H2AC21, H2AC25, H2AC4,
H2AC6, H2AC7, H2AC8, H2AJ, H2AX, H2AZ1, H2AZ2, H2BC1, H2BC10, H2BC11, H2BC12, H2BC13, H2BC14, H2BC15, H2BC17, H2BC18, H2BC21, H2BC26, H2BC3, H2BC4, H2BC5, H2BC6, H2BC7, H2BC8, H2BC9,
H3-3A, H3-3B, H3-4, H3-5, H3BLX2, H3BPU6, H3BQZ7, H3C1, H3C10, H3C11, H3C12, H3C13, H3C14, H3C15, H3C2, H3C3, H3C4, H3C6, H4C1, H4C11, H4C12, H4C13, H4C14, H4C15, H4C16,
H4C2, H4C3, H4C4, H4C5, H4C6, H4C8, H4C9, H6PD, H7C1X1, HAAO, HABP2, HABP4, HACD2, HACD3, HACE1, HACL2, HADH, HADHA, HADHB, HAGH, HAGHL, HAPLN1, HAPLN2, HAPLN4, HAPSTR1,
HARS1, HARS2, HAS1, HAS3, HAT1, HAUS1, HAUS2, HAUS4, HAUS5, HAUS6, HAVCR2, HAX1, HBA1, HBA2, HBB, HBD, HBE1, HBEGF, HBG1, HBG2, HBP1, HBS1L, HBZ, HCCS, HCFC1,
HCFC1R1, HCFC2, HCK, HCLS1, HCN1, HCN2, HCN3, HCN4, HCST, HDAC1, HDAC10, HDAC11, HDAC2, HDAC3, HDAC4, HDAC5, HDAC6, HDAC7, HDDC2, HDDC3, HDGF, HDGFL1, HDGFL2, HDGFL3, HDHD2,
HDHD3, HDHD5, HDLBP, HEATR4, HEATR5A, HEATR5B, HEATR6, HEATR9, HEBP1, HEBP2, HECA, HECTD1, HECTD2, HECTD3, HECTD4, HECW1, HECW2, HEG1, HELZ, HEPACAM, HEPH, HERC1, HERC2, HERC3, HERC4,
HERC6, HERPUD1, HERPUD2, HES1, HES6, HEXA, HEXB, HEXD, HEXIM1, HEY1, HEY2, HEYL, HGH1, HGS, HGSNAT, HHATL, HHEX, HHIP, HIBADH, HIBCH, HIC2, HID1, HIF1A, HIF1AN, HIF3A,
HIGD1A, HIGD2A, HIKESHI, HILPDA, HINFP, HINT1, HINT2, HINT3, HIP1, HIP1R, HIPK1, HIPK2, HIPK3, HIVEP1, HIVEP2, HIVEP3, HJURP, HK1, HK2, HK3, HKDC1, HLA-A, HLA-B, HLA-C, HLA-DMA,
HLA-DMB, HLA-DOA, HLA-DPA1, HLA-DPB1, HLA-DQA1, HLA-DQA2, HLA-DQB1, HLA-DQB2, HLA-DRA, HLA-DRB1, HLA-DRB5, HLA-E, HLA-F, HLA-G, HLCS, HLF, HLTF, HM13, HMBOX1, HMCN1, HMG20A, HMG20B, HMGA1, HMGB1, HMGB2,
HMGB3, HMGCL, HMGCLL1, HMGCS1, HMGCS2, HMGN1, HMGN2, HMGN3, HMGN4, HMGN5, HMGXB4, HMMR, HMOX1, HMOX2, HNMT, HNRNPA0, HNRNPA1, HNRNPA1L2, HNRNPA2B1, HNRNPA3, HNRNPAB, HNRNPC, HNRNPCL1, HNRNPD, HNRNPDL,
HNRNPF, HNRNPH1, HNRNPH2, HNRNPH3, HNRNPK, HNRNPL, HNRNPLL, HNRNPM, HNRNPR, HNRNPU, HNRNPUL1, HNRNPUL2, HOGA1, HOMER2, HOMER3, HOMEZ, HOOK3, HOPX, HOXA2, HOXA4, HOXA5, HOXA6, HOXA7, HOXA9, HOXB-AS3,
HOXB2, HOXB3, HOXB4, HOXB5, HOXB6, HOXB7, HOXB8, HOXB9, HOXC10, HOXC4, HOXC5, HOXC8, HOXD1, HOXD11, HOXD3, HOXD4, HOXD8, HOXD9, HP1BP3, HPCA, HPCAL1, HPCAL4, HPD, HPF1, HPGDS,
HPN, HPRT1, HPS1, HPS3, HPS4, HPS5, HPS6, HPX, HRAS, HRG, HRH1, HRH3, HRNR, HS1BP3, HS2ST1, HS3ST3A1, HS3ST3B1, HS3ST4, HS6ST1, HSBP1, HSBP1L1, HSD11B1, HSD17B1, HSD17B10, HSD17B11,
HSD17B12, HSD17B14, HSD17B3, HSD17B4, HSD17B6, HSD17B7, HSD17B8, HSD3B1, HSD3B2, HSD3B7, HSDL1, HSDL2, HSF1, HSF2, HSF4, HSP90AA1, HSP90AB1, HSP90B1, HSPA12A, HSPA12B, HSPA13, HSPA1A, HSPA1B, HSPA1L, HSPA2,
HSPA4, HSPA4L, HSPA5, HSPA6, HSPA8, HSPA9, HSPB1, HSPB2, HSPB6, HSPB8, HSPBAP1, HSPBP1, HSPD1, HSPE1, HSPG2, HSPH1, HTATIP2, HTATSF1, HTR4, HTR6, HTRA1, HTRA2, HTRA3, HTT, HUS1,
HUWE1, HVCN1, HYAL1, HYCC1, HYCC2, HYDIN, HYI, HYOU1, I3L2F9, IAH1, IARS1, IARS2, IBA57, IBSP, IBTK, ICA1L, ICAM1, ICAM2, ICAM3, ICAM5, ICE1, ICMT, ID1, ID2, ID4,
IDE, IDH1, IDH2, IDH3A, IDH3B, IDH3G, IDI1, IDI2, IDS, IDUA, IER2, IER3, IER3IP1, IER5, IFFO1, IFFO2, IFI16, IFI27, IFI27L2, IFI30, IFI35, IFI44, IFI44L, IFI6, IFIT1,
IFIT2, IFIT3, IFIT5, IFITM1, IFITM2, IFITM3, IFNAR1, IFNAR2, IFNB1, IFNG, IFNGR1, IFNGR2, IFRD1, IFT122, IFT140, IFT172, IFT20, IFT22, IFT25, IFT27, IFT38, IFT46, IFT52, IFT54, IFT56,
IFT57, IFT70B, IFT81, IGBP1, IGDCC4, IGF1R, IGF2, IGF2R, IGFALS, IGFBP2, IGFBP3, IGFBP4, IGFBP5, IGFBP6, IGFBP7, IGHV3OR16-10, IGLON5, IGSF1, IGSF11, IGSF3, IGSF6, IGSF8, IHH, IK, IKBIP,
IKBKB, IKBKE, IKBKG, IKZF4, IKZF5, IL10RA, IL10RB, IL11RA, IL13RA1, IL16, IL17B, IL17D, IL17RA, IL17RB, IL17RC, IL18, IL18BP, IL1B, IL1R1, IL1R2, IL23R, IL27, IL34, IL3RA, IL4R,
IL6, IL6R, IL6ST, ILF2, ILF3, ILK, ILKAP, IMMT, IMP3, IMP4, IMPA1, IMPACT, IMPDH1, IMPDH2, INA, INCENP, INF2, ING2, ING3, ING4, INHBA, INHBB, INIP, INKA2, INMT,
INO80B, INO80D, INO80E, INPP1, INPP4A, INPP5A, INPP5B, INPP5D, INPP5F, INPP5K, INPPL1, INSIG2, INSM2, INSR, INTS10, INTS11, INTS12, INTS13, INTS14, INTS15, INTS2, INTS3, INTS4, INTU, IP6K1,
IP6K2, IPO11, IPO13, IPO4, IPO5, IPO7, IPO8, IPO9, IQCE, IQCJ, IQCK, IQCN, IQGAP1, IQGAP2, IQGAP3, IQSEC1, IQSEC2, IQSEC3, IRAG1, IRAG2, IRAK1, IRAK1BP1, IRAK2, IRAK3, IREB2,
IRF1, IRF2, IRF2BP1, IRF2BP2, IRF2BPL, IRF3, IRF5, IRF7, IRF8, IRF9, IRGQ, IRS2, IRX1, IRX2, IRX3, IRX4, IRX5, ISCA1, ISCA2, ISCU, ISG15, ISG20, ISG20L2, ISLR, ISLR2,
ISOC1, ISOC2, IST1, ISYNA1, ITCH, ITFG1, ITFG2, ITGA1, ITGA10, ITGA11, ITGA2, ITGA3, ITGA4, ITGA5, ITGA6, ITGA7, ITGAD, ITGAM, ITGAV, ITGAX, ITGB1, ITGB1BP1, ITGB2, ITGB4, ITGB5,
ITGB7, ITGB8, ITGBL1, ITIH1, ITIH2, ITIH3, ITIH5, ITLN1, ITLN2, ITM2A, ITM2B, ITM2C, ITPA, ITPK1, ITPKA, ITPKB, ITPKC, ITPR1, ITPR2, ITPR3, ITPRID2, ITPRIP, ITSN1, ITSN2, IVD,
IVNS1ABP, IWS1, IZUMO4, JADE2, JADE3, JAG1, JAG2, JAGN1, JAK1, JAK2, JAKMIP1, JAKMIP2, JAKMIP3, JAM2, JAM3, JARID2, JCAD, JCHAIN, JDP2, JKAMP, JMJD1C, JMJD6, JMJD7, JMJD8, JMY,
JOSD1, JOSD2, JPH1, JPH4, JPT1, JPT2, JRKL, JUN, JUNB, JUND, JUP, KALRN, KANK1, KANK2, KANK3, KANK4, KANSL1, KANSL1L, KANSL2, KANSL3, KARS1, KAT14, KAT2A, KAT2B, KAT5,
KAT6A, KAT6B, KAT7, KAT8, KATNA1, KATNAL1, KATNB1, KATNIP, KAZN, KBTBD11, KBTBD2, KBTBD3, KBTBD4, KBTBD6, KBTBD7, KCMF1, KCNA1, KCNA10, KCNA2, KCNA3, KCNA5, KCNA6, KCNAB1, KCNAB2, KCNC1,
KCNC3, KCNC4, KCND1, KCNE4, KCNH2, KCNIP1, KCNIP2, KCNJ10, KCNJ12, KCNJ16, KCNJ2, KCNJ3, KCNJ9, KCNK1, KCNK15, KCNK2, KCNK9, KCNMA1, KCNMB1, KCNMB3, KCNMB4, KCNN2, KCNN3, KCNQ2, KCNQ3,
KCNT2, KCNV2, KCTD1, KCTD10, KCTD11, KCTD12, KCTD16, KCTD17, KCTD2, KCTD20, KCTD21, KCTD3, KCTD5, KCTD6, KCTD7, KCTD8, KCTD9, KDELR1, KDELR2, KDELR3, KDM1A, KDM1B, KDM2A, KDM3A, KDM3B,
KDM4A, KDM4B, KDM5A, KDM5B, KDM5C, KDM5D, KDM6A, KDM6B, KDM7A, KDM8, KDR, KDSR, KEAP1, KEL, KGD4, KHDC4, KHDRBS1, KHDRBS2, KHDRBS3, KHK, KHSRP, KIAA0513, KIAA0586, KIAA0753, KIAA0930,
KIAA1143, KIAA1191, KIAA1217, KIAA1328, KIAA1549, KIAA1549L, KIAA1586, KIAA1671, KIAA1755, KIAA2013, KIDINS220, KIF12, KIF13A, KIF13B, KIF14, KIF15, KIF16B, KIF18B, KIF19, KIF1A, KIF1B, KIF1C, KIF20B, KIF21A, KIF21B,
KIF22, KIF26A, KIF27, KIF2A, KIF2B, KIF2C, KIF3A, KIF3B, KIF3C, KIF5A, KIF5B, KIF5C, KIF6, KIF7, KIF9, KIFAP3, KIFBP, KIFC1, KIFC2, KIFC3, KIN, KISS1R, KIT, KLB, KLC1,
KLC2, KLC3, KLC4, KLF1, KLF10, KLF12, KLF13, KLF15, KLF16, KLF2, KLF3, KLF4, KLF5, KLF6, KLF7, KLF9, KLHDC10, KLHDC2, KLHDC3, KLHL10, KLHL11, KLHL12, KLHL2, KLHL22, KLHL24,
KLHL26, KLHL28, KLHL3, KLHL30, KLHL4, KLHL42, KLHL5, KLHL7, KLK5, KLK6, KLK7, KLKB1, KM-PA-2, KMT2A, KMT2C, KMT2D, KMT2E, KMT5B, KNG1, KNL1, KNOP1, KNSTRN, KPLCE, KPNA1, KPNA2,
KPNA3, KPNA4, KPNA5, KPNA6, KPNB1, KPRP, KPTN, KRABD3, KRABD4, KRAS, KRCC1, KRIT1, KRR1, KRT1, KRT10, KRT12, KRT13, KRT14, KRT15, KRT16, KRT17, KRT18, KRT19, KRT2, KRT20,
KRT222, KRT24, KRT25, KRT26, KRT27, KRT28, KRT3, KRT31, KRT32, KRT33B, KRT35, KRT36, KRT37, KRT38, KRT39, KRT4, KRT40, KRT5, KRT6A, KRT6B, KRT6C, KRT7, KRT71, KRT72, KRT73,
KRT74, KRT75, KRT76, KRT77, KRT78, KRT79, KRT8, KRT80, KRT81, KRT83, KRT84, KRT85, KRT86, KRT9, KRTAP15-1, KRTAP2-2, KRTCAP2, KTN1, KTN1-AS1, KXD1, KYAT1, KYAT3, KYNU, L1CAM, L2HGDH,
L3HYPDH, L3MBTL2, L3MBTL3, LACC1, LACTB, LACTB2, LAGE3, LAIR1, LAIR2, LAMA1, LAMA2, LAMA3, LAMA4, LAMA5, LAMB1, LAMB2, LAMB4, LAMC1, LAMC3, LAMP1, LAMP2, LAMP5, LAMTOR1, LAMTOR2, LAMTOR3,
LAMTOR4, LAMTOR5, LANCL1, LANCL2, LANCL3, LAP3, LAPTM4A, LAPTM4B, LARP1, LARP1B, LARP4, LARP4B, LARP6, LARP7, LARS1, LARS2, LAS1L, LASP1, LAT2, LATS1, LATS2, LAYN, LBP, LBR, LCA5,
LCA5L, LCAT, LCE1D, LCE3D, LCE3E, LCE5A, LCK, LCLAT1, LCMT1, LCMT2, LCN2, LCN8, LCOR, LCORL, LCP1, LCP2, LDAH, LDB1, LDB3, LDHA, LDHAL6A, LDHAL6B, LDHB, LDHC, LDHD,
LDLR, LDLRAD3, LDLRAD4, LDLRAP1, LDOC1, LEF1, LEFTY1, LEMD2, LEMD3, LENG1, LENG8, LEO1, LEPR, LEPROT, LEPROTL1, LETM1, LETM2, LETMD1, LFNG, LGALS1, LGALS3, LGALS3BP, LGALS4, LGALS8, LGALS9,
LGALS9B, LGALS9C, LGALSL, LGI1, LGI2, LGI3, LGI4, LGMN, LGR4, LGR5, LGR6, LHCGR, LHFPL2, LHFPL3, LHFPL6, LHPP, LHX1, LIF, LIFR, LIG1, LIG3, LIG4, LILRA1, LILRA2, LILRA3,
LILRA4, LILRA6, LILRB1, LILRB2, LILRB3, LILRB4, LILRB5, LIMA1, LIMCH1, LIMD2, LIMK1, LIMK2, LIMS1, LIMS2, LIN28A, LIN7A, LIN7B, LIN7C, LIN9, LINC01465, LINC01561, LINC03124, LINGO1, LIPA, LIPE,
LIPF, LITAF, LIX1, LIX1L, LL0XNC01-19D8, LLGL1, LLGL2, LLPH, LMAN1, LMAN1L, LMAN2, LMAN2L, LMBR1, LMBR1L, LMBRD1, LMBRD2, LMCD1, LMF1, LMF2, LMNA, LMNB1, LMNB2, LMNTD2, LMO2, LMO3,
LMO4, LMO7, LMOD1, LMTK1, LMTK2, LMTK3, LMX1B, LNPEP, LNPK, LOC100132731, LOC100286914, LOC100653515, LOC100996643, LOC101060037, LOC101060440, LOC389199, LOC728763, LONP1, LONP2, LONRF1, LONRF3, LOX, LOXL1, LOXL2, LOXL3,
LPA, LPAR1, LPAR6, LPCAT1, LPCAT2, LPCAT3, LPCAT4, LPIN1, LPIN2, LPIN3, LPL, LPP, LPXN, LRATD1, LRATD2, LRBA, LRCH2, LRCH3, LRCH4, LRFN3, LRFN4, LRFN5, LRG1, LRGUK, LRIF1,
LRIG1, LRIG2, LRIG3, LRIT1, LRP1, LRP10, LRP11, LRP1B, LRP2, LRP2BP, LRP3, LRP4, LRP6, LRP8, LRPAP1, LRPPRC, LRR1, LRRC1, LRRC10, LRRC20, LRRC27, LRRC28, LRRC37A, LRRC37A2, LRRC37A3,
LRRC37B, LRRC4, LRRC40, LRRC41, LRRC47, LRRC4B, LRRC57, LRRC58, LRRC59, LRRC8A, LRRC8B, LRRC8C, LRRC8D, LRRCC1, LRRFIP1, LRRFIP2, LRRIQ1, LRRIQ3, LRRK2, LRRN1, LRRN3, LRRN4, LRRN4CL, LRRTM2, LRRTM3,
LRRTM4, LRSAM1, LRTOMT, LRWD1, LSAMP, LSG1, LSM1, LSM11, LSM12, LSM14B, LSM2, LSM3, LSM4, LSM5, LSM6, LSM7, LSP1, LSR, LSS, LTA4H, LTAP1, LTBP1, LTBP2, LTBP3, LTBP4,
LTBR, LTC4S, LTF, LTN1, LTO1, LUC7L, LUC7L2, LUC7L3, LUM, LURAP1, LUZP1, LUZP2, LXN, LY6D, LY6E, LY6G5B, LY6H, LYAR, LYG1, LYL1, LYNX1, LYPD1, LYPD3, LYPD5, LYPD6,
LYPLA1, LYPLA2, LYPLAL1, LYRM4, LYRM7, LYSET, LYSMD2, LYVE1, LYZ, LZIC, LZTFL1, LZTR1, LZTS1, LZTS2, LZTS3, M6PR, MAB21L2, MACF1, MACIR, MACO1, MACROD1, MACROD2, MACROH2A1, MACROH2A2, MAD2L2,
MADD, MAEA, MAF, MAF1, MAFB, MAFF, MAG, MAGED1, MAGED2, MAGED4B, MAGI1, MAGI2, MAGI3, MAGOH, MAGOHB, MAGT1, MAIP1, MAK, MAK16, MAL, MALSU1, MAMDC2, MAMDC4, MAML1, MAML2,
MAML3, MAMLD1, MAN1A1, MAN1A2, MAN1B1, MAN1C1, MAN2A1, MAN2A2, MAN2B1, MAN2B2, MAN2C1, MANBA, MANBAL, MANEA, MANEAL, MANF, MANSC1, MAOA, MAOB, MAP1A, MAP1B, MAP1LC3A, MAP1LC3B, MAP1LC3B2, MAP1S,
MAP2, MAP2K1, MAP2K2, MAP2K3, MAP2K4, MAP2K5, MAP2K6, MAP2K7, MAP3K1, MAP3K10, MAP3K11, MAP3K12, MAP3K13, MAP3K2, MAP3K20, MAP3K3, MAP3K4, MAP3K5, MAP3K6, MAP3K7, MAP3K8, MAP3K9, MAP4, MAP4K2, MAP4K3,
MAP4K4, MAP4K5, MAP6, MAP6D1, MAP7, MAP7D1, MAP7D2, MAP7D3, MAPK1, MAPK10, MAPK12, MAPK14, MAPK15, MAPK1IP1L, MAPK3, MAPK4, MAPK6, MAPK7, MAPK8, MAPK8IP1, MAPK8IP2, MAPK8IP3, MAPK9, MAPKAP1, MAPKAPK2,
MAPKAPK3, MAPKAPK5, MAPKBP1, MAPRE1, MAPRE2, MAPRE3, MAPT, MARCHF2, MARCHF3, MARCHF5, MARCHF6, MARCHF7, MARCHF8, MARCKS, MARCKSL1, MARCO, MARF1, MARK1, MARK2, MARK3, MARK4, MARS1, MASP1, MAST1, MAST2,
MAST3, MAST4, MAT1A, MAT2A, MAT2B, MATN2, MATR3, MAVS, MAX, MAZ, MB, MBD1, MBD2, MBD3, MBD4, MBD5, MBD6, MBIP, MBLAC2, MBNL1, MBNL2, MBNL3, MBOAT1, MBOAT2, MBOAT7,
MBP, MBTPS1, MBTPS2, MC5R, MCAM, MCAT, MCC, MCCC1, MCCC2, MCEE, MCEMP1, MCF2, MCF2L, MCFD2, MCL1, MCM10, MCM3, MCM3AP, MCM5, MCM7, MCMBP, MCOLN1, MCRIP2, MCTS1, MCU,
MCUR1, MDC1, MDFIC, MDGA1, MDGA2, MDH1, MDH2, MDK, MDM2, MDM4, MDN1, MDP1, ME1, ME2, ME3, MEA1, MEAF6, MEAK7, MECP2, MECR, MED1, MED10, MED11, MED12, MED12L,
MED13L, MED14, MED15, MED16, MED17, MED21, MED22, MED23, MED25, MED28, MED29, MED30, MED31, MED4, MED6, MED7, MED8, MEDAG, MEF2A, MEF2B, MEF2C, MEF2D, MEGF10, MEGF8, MEGF9,
MEIS1, MEIS2, MELTF, MEN1, MEPCE, MERTK, MESD, MESP1, MEST, MET, METAP1, METAP2, METRN, METRNL, METTL13, METTL14, METTL16, METTL17, METTL18, METTL22, METTL23, METTL26, METTL3, METTL5, METTL6,
METTL9, MEX3C, MEX3D, MFAP1, MFAP2, MFAP3, MFAP3L, MFAP4, MFAP5, MFF, MFGE8, MFN1, MFN2, MFRP, MFSD1, MFSD11, MFSD12, MFSD6, MGARP, MGAT1, MGAT2, MGAT3, MGAT4A, MGAT4B, MGAT5,
MGAT5B, MGLL, MGMT, MGP, MGRN1, MGST1, MGST2, MGST3, MIA2, MIA3, MIB1, MIB2, MICAL1, MICAL2, MICAL3, MICALL1, MICOS10, MICOS13, MICU1, MICU2, MICU3, MID1IP1, MID2, MIDN, MIEF1,
MIEF2, MIEN1, MIER1, MIER2, MIER3, MIF, MIF4GD, MIGA1, MIGA2, MIIP, MIMS1, MIMS2, MINAR1, MINDY1, MINDY2, MINDY3, MINK1, MINPP1, MIOS, MIR9-1HG, MIS12, MIS18A, MIX23, MKLN1, MKNK1,
MKNK2, MKRN1, MKRN2, MKRN3, MKS1, MLC1, MLEC, MLF1, MLF2, MLH1, MLH3, MLIP, MLLT1, MLLT10, MLLT11, MLLT6, MLNR, MLST8, MLXIP, MLXIPL, MLYCD, MMAA, MMAB, MMACHC, MMADHC,
MMD, MMD2, MME, MMGT1, MMP14, MMP15, MMP16, MMP17, MMP19, MMP2, MMP24, MMP28, MMRN2, MMS19, MMUT, MN1, MNDA, MNMIP1, MNT, MOAP1, MOB1A, MOB1B, MOB2, MOB3A, MOB3B
